# cell development (GO:0048468)

Organism: Homo sapiens
Source: miEAA, GO Annotations indirect mature

microRNAs (114):
hsa-miR-1250-3p, hsa-miR-4504, hsa-miR-1225-3p, hsa-miR-208a-3p, hsa-miR-15b-5p, hsa-miR-6887-3p, hsa-miR-4422, hsa-miR-497-5p, hsa-miR-6882-3p, hsa-miR-4659a-3p, hsa-miR-223-5p, hsa-miR-192-5p, hsa-miR-32-3p, hsa-miR-595, hsa-miR-548az-5p, hsa-miR-107, hsa-miR-4303, hsa-miR-499a-5p, hsa-miR-3163, hsa-miR-7151-3p, hsa-miR-320a-3p, hsa-miR-147a, hsa-miR-3201, hsa-miR-4313, hsa-miR-4438,
hsa-miR-6818-5p, hsa-miR-641, hsa-miR-4496, hsa-miR-4497, hsa-miR-4778-3p, hsa-miR-1471, hsa-miR-6768-5p, hsa-miR-4668-3p, hsa-miR-5681b, hsa-miR-103a-3p, hsa-miR-148b-3p, hsa-miR-1199-5p, hsa-miR-5089-5p, hsa-miR-6748-3p, hsa-miR-1292-3p, hsa-miR-5699-3p, hsa-miR-320c, hsa-miR-9-5p, hsa-miR-548t-5p, hsa-miR-195-5p, hsa-miR-545-3p, hsa-miR-6807-5p, hsa-miR-582-3p, hsa-miR-6501-3p, hsa-miR-542-3p,
hsa-miR-607, hsa-miR-7152-5p, hsa-miR-6751-3p, hsa-miR-34b-5p, hsa-miR-92a-3p, hsa-miR-548g-5p, hsa-miR-2278, hsa-miR-6808-3p, hsa-miR-124-3p, hsa-miR-373-3p, hsa-miR-5586-5p, hsa-miR-9-3p, hsa-miR-297, hsa-miR-141-5p, hsa-miR-6782-3p, hsa-miR-769-3p, hsa-miR-4668-5p, hsa-miR-3074-5p, hsa-miR-34a-5p, hsa-miR-6740-3p, hsa-miR-1305, hsa-miR-335-3p, hsa-miR-335-5p, hsa-miR-1913, hsa-miR-4421,
hsa-miR-374a-3p, hsa-miR-2681-5p, hsa-miR-16-5p, hsa-miR-4781-3p, hsa-miR-6832-3p, hsa-miR-548f-5p, hsa-miR-548aj-5p, hsa-miR-6504-3p, hsa-miR-3148, hsa-miR-1246, hsa-miR-6715b-3p, hsa-miR-555, hsa-miR-3182, hsa-miR-3682-5p, hsa-miR-26b-5p, hsa-miR-6715a-3p, hsa-miR-548p, hsa-miR-3185, hsa-miR-34c-3p, hsa-miR-424-5p, hsa-miR-567, hsa-miR-3617-5p, hsa-miR-208b-3p, hsa-miR-324-3p, hsa-miR-34a-3p,
hsa-miR-340-5p, hsa-miR-6835-3p, hsa-miR-758-3p, hsa-miR-4659b-3p, hsa-miR-484, hsa-miR-15a-5p, hsa-miR-330-3p, hsa-miR-215-5p, hsa-miR-548x-5p, hsa-miR-6838-5p, hsa-miR-6867-5p, hsa-miR-7108-3p, hsa-miR-1233-3p, hsa-miR-218-5p
